GO term: DN4 thymocyte differentiation
Species: Rattus norvegicus
Database: Gene Ontology annotations
Description: The process in which a relatively unspecialized cell acquires the specialized features of a DN4 thymocyte. A DN4 thymocyte is a CD4-,CD8- thymocyte that is also CD44-,CD25-.
Identifier: GO:1904157
Parent terms: is a T cell differentiation in thymus
Aspect: biological process
Evidence codes: ISO sequence orthology; ISS sequence or structural similarity

Genes annotated directly (1):
- Nfatc3 (nuclear factor of activated T-cells 3): involved in, ISS; ISO
